microRNA: gga-miR-1749-3p
Species: Gallus gallus
Database: miRDB v6.0
Method: targets predicted by MirTarget, scored from 50 to 100; a score above 80 is most likely real

Predicted targets, score 80 to 90 (32):
ADPGK, ANKRD33B, ARHGEF18, B4GALT6, CCDC58, DPYS, FERMT2, FLT4, G3BP2, H3C33, KALRN, KCTD20, MAL2, MAP6, MED18, METTL11B, MMP16, MRPS34, PEX13, PHF20, PKD2, RAB3C, RFX7, RNF11, SCN3A,
SDC2, SOX5, TAPBPL, TIPIN, TOR2A, WDR86, ZNF516

Predicted targets, score 90 to 100 (13):
- TMEM117 (transmembrane protein 117)
- PSME3 (proteasome activator subunit 3)
- DNAJC16 (DnaJ heat shock protein family (Hsp40) member C16)
- CNTN2 (contactin 2)
- NKAIN4 (Na+/K+ transporting ATPase interacting 4)
- ARHGEF11 (Rho guanine nucleotide exchange factor 11)
- SMCO4 (single-pass membrane protein with coiled-coil domains 4)
- STX11 (syntaxin 11)
- H3C34 (H3 clustered histone 34)
- RC3H1 (ring finger and CCCH-type domains 1)
- FSHB (follicle stimulating hormone beta subunit)
- ERGIC2 (ERGIC and golgi 2)
- CCSAP (centriole, cilia and spindle associated protein)

Transcript models since retired from RefSeq, score 80 or more (45):
- XM_003642995
- XM_004935577
- XM_015273193
- XM_015282978
- XM_015283846
- XM_015285083
- XM_015288541
- XM_015290532
- XM_015290534
- XM_015290535
- XM_015290536
- XM_015290537
- XM_015290538
- XM_015290539
- XM_015290540
- XM_015290541
- XM_015293232
- XM_015293380
- XM_015295295
- XM_015295296
- XM_015296268
- XM_015296272
- XM_015296273
- XM_015296276
- XM_015296529
- XM_015296530
- XM_015296531
- XM_015296644
- XM_015296647
- XM_015297663
- XM_015298445
- XM_015298446
- XM_015298447
- XM_015298448
- XM_015298449
- XM_015298451
- XM_015298452
- XM_015298453
- XM_015298454
- XM_015298455
- XM_015298456
- XM_015298876
- XM_015300001
- XM_015301090
- XM_417330
